PFOCR Pathway Figure Associations 2024
Organism: Homo sapiens
Source: Harmonizome
Sets of genes/proteins extracted from pathway figures in research publications using optical character recognition, updated for 2024

PMC2220082__F2: MTOR, PTEN, TSC2
  Rosilitazone stimulates NSCLC proliferation by affecting the Akt/mTOR pathway through PPARGamma-dependent and PPARGamma-independent mechanisms (Pathway Figure Optical Character Recognition, )
PMC1866250__F7: CAT, DGAT1, TG
  Upregulation of myocellular DGAT1 augments triglyceride synthesis in skeletal muscle and protects against fat-induced insulin resistance (Pathway Figure Optical Character Recognition, )
PMC2652397__F1: CUL3, KEAP1, MAF, RBX1
  Dual Roles of Nrf2 in Cancer (Pathway Figure Optical Character Recognition, )
PMC10669635__F2: MDM2, PDK1, PTEN
  PI3K-Akt signalling pathway (Pathway Figure Optical Character Recognition, )
PMC3035979__F2: CAV3, PLN, PPID, TNC
  Gene expression profile (Pathway Figure Optical Character Recognition, )
PMC11017435__F1: BAX, BID, FADD, FAS, TRADD
  NcRNAs: A synergistically antiapoptosis therapeutic tool in Alzheimer's disease (Pathway Figure Optical Character Recognition, )
PMC138773__F1: EGFR, JAK2, SRC
  EGFR transactivation by GPCRs and cytokine receptors (Pathway Figure Optical Character Recognition, )
PMC10511904__F3: GAA, GC, SMAD3
  Diagram illustrates how IMD activates various downstream signaling pathways through different CLR/RAMP receptor complexes (Pathway Figure Optical Character Recognition, )
PMC2885591__F2: AMPH, MTOR, RHEB, RIN1, TSC2
  With TOR less is more: a key role for the conserved nutrient sensing TOR pathway in aging (Pathway Figure Optical Character Recognition, )
PMC3101043__F2: MYD88, TBK1, TIRAP, TOLLIP, TRAF6
  Endogenous and exogenous regulators of TLR activation (Pathway Figure Optical Character Recognition, )
PMC11050257__F2: AR, SHBG, TBP, TMPRSS2
  Androgen receptor structure and signaling pathway in PCa (Pathway Figure Optical Character Recognition, )
PMC20092__F5: CRK, GRB2, JUN
  A model for the v-Crk-mediated signaling pathway (Pathway Figure Optical Character Recognition, )
PMC2692823__F2: KY, STIM1, TRPC6
  Hypoxic pulmonary vasoconstriction and their roles in pulmonary hypertension: new findings for an old problem (Pathway Figure Optical Character Recognition, )
PMC2424294__F2: CRAT, CYC1, EPOR, PTEN, TGFA, TSC2
  Induction and lifetimes of signal transduction proteins (and their mRNAs) at various positions in signal transduction networks (Pathway Figure Optical Character Recognition, )
PMC2898136__F3: CCR7, EGFR, GSK3B, MMP2, SRC
  Eicosanoids and cancer (Pathway Figure Optical Character Recognition, )
PMC2376243__F8: CDK5, FYN, TIAM1
  Schematic mechanism of AB oligomer-mediated aberrant PAK activation and translocation in Alzheimer disease pathogenesis (Pathway Figure Optical Character Recognition, )
PMC10516898__F15: BACH1, FTH1, GPX4, HMOX1, SLC40A1, SLC7A11
  Mechanism of D-TT-BMSCs inhibiting ferroptosis to repair the wound (Pathway Figure Optical Character Recognition, )
PMC2919366__F4: IFNG, SOCS3, STAT3
  STAT3 signaling pathway (Pathway Figure Optical Character Recognition, )
PMC137069__F1: GAS1, HIP1, RAB23, SMO, SUFU
  Hh-signaling pathway (Pathway Figure Optical Character Recognition, )
PMC10688769__F2: ADAMTS4, ADAMTS5, COL2A1, DNMT3B, MSC, SOX9
  Cell-produced SASP affects OA (Pathway Figure Optical Character Recognition, )
PMC2908764__F3: KIT, SEMA3B, SEMA3F
  Molecular cues controlling the pathway choices at the Drosophila and vertebrate midline (Pathway Figure Optical Character Recognition, )
PMC10526161__F1: CDH1, PIK3CA, TP53
  Integrated Multi-Omics Profiling of Young Breast Cancer Patients Reveals a Correlation between Galactose Metabolism Pathway and Poor Disease-Free Survival (Pathway Figure Optical Character Recognition, )
PMC10814071__F4: LPP, MTOR, SKI
  Regulatory Gene Network Associated with the Ameliorative Effect of Oat Antibacterial Peptides on Rat Colitis (Pathway Figure Optical Character Recognition, )
PMC10892755__F1: CDC42, RAC1, RHOA
  Cholesterol and isoprenoid synthesis pathway illustrating how statins inhibit the enzyme 3-hydroxy-3-methyl-glutaryl-coenzyme A (HMG-CoA) reductase (Pathway Figure Optical Character Recognition, )
PMC11120013__F4: ATG5, BAX, BCL2, CP, GSDME
  CP-derived RONS promote cancer cell autophagy and death by activating the mitogen-activated protein kinase (MAPK) family signalling pathways (Pathway Figure Optical Character Recognition, )
PMC11364386__F1: ATP2C1, GOLIM4, GOLPH3, PLAU, PLAUR
  Blockade of secretory vesicle biogenesis provides a therapeutic strategy for targeting cancer (Pathway Figure Optical Character Recognition, )
PMC2453756__F1: FOXP3, IL25, TH
  Pathway of murine Th17 differentiation (Pathway Figure Optical Character Recognition, )
PMC10242157__F7: CTNNB1, ENO1, FOXO1, NR4A1, TLR4
  Versatile role of Serpina3c in physiological and pathological processes: a review of recent studies (Pathway Figure Optical Character Recognition, )
PMC1819569__F6: CCL2, PAM, TLR1, TLR2
  The signalling pathways involved in Pam3Cys-induced degranulation and cytokine/chemokine production in human LAD 2, MLMC and BMMC (Pathway Figure Optical Character Recognition, )
PMC11315658__F5: CCND1, EGFR, GRB2, STAT3
  Synergism between TMEM16A and EGFR in mediating the proliferation of tumors (Pathway Figure Optical Character Recognition, )
